Relations of Homo sapiens DMPK in curated interaction databases, through Pathway Commons

DMPK interacts with ANXA7 (IntAct/BioGRID) [PMID 21900206]; ATN1 (IntAct/BioGRID/HPRD) [PMID 16713569]; ATXN1 (IntAct/BioGRID/HPRD) [PMID 16713569, 32814053]; CDC73 (BioGRID) [PMID 18687124]; CELF1 (BIND/HPRD) [PMID 9371827, 14657503]; DIABLO (BioGRID) [PMID 35941108]; FXYD1 (HPRD) [PMID 10811636]; GABARAP (IntAct/HPRD) [PMID 16169070]; GEMIN4 (BioGRID) [PMID 21988832]; HNRNPH1 (BioGRID) [PMID 26760575]; HOXA2 (IntAct/BioGRID) [PMID 24722188]; HSP90AA1 (BioGRID) [PMID 22939624]; HSP90AB1 (IntAct) [PMID 22939624]; HSPB2 (BioGRID/HPRD) [PMID 9490724, 10625651]; LATS1 (BioGRID) [PMID 35941108, 36736316]; LATS2 (BioGRID) [PMID 36736316]; LGR4 (BioGRID) [PMID 24639526]; PDCD10 (BioGRID) [PMID 36736316]; PIN1 (IntAct/BioGRID) [PMID 21900206]; PLN (IntAct/BioGRID/HPRD) [PMID 15598648]; PPP1R12A (BIND/IntAct/HPRD) [PMID 11287000, 21457715]; RAC1 (BioGRID) [PMID 10869570]; RAF1 (HPRD) [PMID 10869570]; RARG (BIND) [PMID 14657503]; RPS10 (IntAct/BioGRID) [PMID 21900206].
DMPK interacts with RYBP (IntAct) [PMID 34316702]; SMN1 (IntAct/BioGRID) [PMID 21900206]; SMN2 (IntAct/BioGRID) [PMID 21900206]; SP1 (BIND) [PMID 14657503]; TK1 (IntAct/BioGRID) [PMID 21900206]; UBQLN4 (IntAct/BioGRID/HPRD) [PMID 16713569].